# PRKCH (protein kinase C eta)

Organism: Homo sapiens
Source: KEA3, PTMsigDB library
Content: substrates from PTMsigDB

Substrates (8):
ITGB2, PRKD1, GSK3A, PTPN11, GSTP1, PRKD2, GSK3B, PRKCH
